# Tbc1d24

Organism: Mus musculus
Source: miEAA, NPInter mature

microRNAs (3):
mmu-miR-770-3p mmu-miR-291a-3p mmu-miR-542-3p
